Organism: Homo sapiens
Source: Gene2Phenotype (EMBL-EBI) (part 2 of 12)

Genes, continued:
- BCAS3: BCAS3-related neurodevelopmental disorder with thinning of corpus callosum and cerebellar atrophy (strong, biallelic autosomal, loss of function) PMID:34022130
- BCKDHA: BCKDHA-related maple syrup urine disease (definitive, biallelic autosomal, loss of function) PMID:11509994
- BCKDHB: BCKDHB-related maple syrup urine disease (definitive, biallelic autosomal, loss of function) PMID:11509994
- BCL11A: BCL11A-related intellectual disability (definitive, monoallelic autosomal, loss of function) PMID:25533962
- BCL11B: BCL11B-related neurodevelopmental disorder (strong, monoallelic autosomal, loss of function) PMID:29985992
- BCOR: BCOR-related syndromic microphthalmia (definitive, monoallelic X heterozygous, loss of function) PMID:15004558
- BCORL1: BCORL1-related Shukla-Vernon syndrome (limited, monoallelic X hemizygous, undetermined) PMID:24123876
- BCS1L: BCS1L-related Gracile syndrome (definitive, biallelic autosomal, loss of function) PMID:12215968
- BFSP2: BFSP2-related cataract (definitive, monoallelic autosomal, undetermined) PMID:10634598
- BGN: BGN-related spondyloepimetaphyseal dysplasia (strong, monoallelic X hemizygous, undetermined) PMID:27236923; BGN-related severe syndromic form of thoracic aortic aneurysm and dissection (strong, monoallelic X hemizygous, loss of function) PMID:27632686
- BHLHA9: BHLHA9-related mesoaxial synostotic syndactyly with phalangeal reduction, Malik-Percin type (definitive, biallelic autosomal, dominant negative) PMID:25466284; BHLHA9-related split hand and foot malformation (definitive, monoallelic autosomal, undetermined) PMID:22147889
- BICD2: BICD2-related proximal spinal muscular atrophy with brain anomalies (definitive, monoallelic autosomal, undetermined) PMID:23664120
- BICRA: BICRA-related developmental disorder (strong, monoallelic autosomal, loss of function) PMID:33232675
- BIN1: BIN1-related centronuclear myopathy (definitive, biallelic autosomal, loss of function) PMID:17676042
- BLM: BLM-related Bloom syndrome (definitive, biallelic autosomal, loss of function) PMID:10678659
- BLOC1S6: BLOC1S6-related Hermansky-Pudlak syndrome (strong, biallelic autosomal, loss of function) PMID:21665000
- BLTP1: BLTP1-related brain atrophy, dandy walker and contractures (strong, biallelic autosomal, undetermined) PMID:25558065
- BMP2: BMP2-related short stature, palatal anomalies, congenital heart disease, and skeletal malformations (strong, monoallelic autosomal, loss of function) PMID:29198724
- BMP4: BMP4-related microphthalmia with brain and digit anomalies (definitive, monoallelic autosomal, loss of function) PMID:18252212
- BMPER (BMP binding endothelial regulator): BMPER-related diaphanospondylodysostosis (definitive, biallelic autosomal, loss of function) PMID:20869035
- BMPR1B: BMPR1B-related brachydactyly (definitive, biallelic autosomal, loss of function) PMID:14523231
- BNC2: BNC2-related congenital lower urinary tract obstruction (definitive, monoallelic autosomal, loss of function) PMID:31051115
- BOLA3: BOLA3-related multiple mitochondrial dysfunctions syndrome (strong, biallelic autosomal, loss of function) PMID:11156534
- BORCS8: BORCS8-related early-infantile neurological disorder with severe intellectual disability, hypotonia and congenital heart disease (moderate, biallelic autosomal, loss of function) PMID:38128568
- BPNT2: BPNT2-related chondrodysplasia with joint dislocations, Grapp type (definitive, biallelic autosomal, loss of function) PMID:21549340
- BPTF: BPTF-related developmental and speech delay, postnatal microcephaly, and dysmorphic features (strong, monoallelic autosomal, loss of function) PMID:28942966
- BRAF: BRAF-related cardiofaciocutaneous syndrome (definitive, monoallelic autosomal, gain of function) PMID:16372351
- BRAT1: BRAT1-related lethal neonatal rigidity and seizure syndrome (strong, biallelic autosomal, loss of function) PMID:22279524
- BRCA1: BRCA1-related Fanconi anemia (strong, biallelic autosomal, loss of function) PMID:12624153
- BRCA2: BRCA2-related Fanconi anemia (definitive, biallelic autosomal, loss of function) PMID:12065746
- BRD4: BRD4-related Cornelia de Lange-like syndrome (strong, monoallelic autosomal, loss of function) PMID:29379197
- BRF1: BRF1-related cerebellofaciodental syndrome (definitive, biallelic autosomal, loss of function) PMID:25561519
- BRIP1: BRIP1-related Fanconi anemia (definitive, biallelic autosomal, loss of function) PMID:16116424
- BRPF1: BRPF1-related syndromic intellectual disability with ptosis (definitive, monoallelic autosomal, loss of function) PMID:27939639
- BRSK2: BRSK2-related neurodevelopmental disorder (strong, monoallelic autosomal, loss of function) PMID:30879638
- BRWD3: BRWD3-related intellectual developmental disorder (definitive, monoallelic X hemizygous, loss of function) PMID:17668385
- BSN: BSN-related epilepsy (limited, monoallelic autosomal, undetermined) PMID:36600631; BSN-related epilepsy (limited, biallelic autosomal, undetermined) PMID:36600631
- BSND: BSND-related Bartter syndrome, type 4a (definitive, biallelic autosomal, loss of function) PMID:11687798
- BTD: BTD-related biotinidase deficiency (definitive, biallelic autosomal, loss of function) PMID:10801053
- BUB1: BUB1-related microcephaly and developmental disorder (moderate, biallelic autosomal, undetermined) PMID:35044816
- BUB1B: BUB1B-related mosaic variegated aneuploidy syndrome (definitive, biallelic autosomal, loss of function) PMID:11169558
- C12orf57: C12orf57-related Temtamy syndrome; coloboma, hypoplastic corpus callosum, and intellectual disability (strong, biallelic autosomal, undetermined) PMID:23453666
- C1QBP: C1QBP-related severe neonatal-, childhood-, or later-onset cardiomyopathy associated with combined respiratory-chain deficiencies (strong, biallelic autosomal, undetermined) PMID:28942965
- C2CD3: C2CD3-related orofaciodigital syndrome (strong, biallelic autosomal, loss of function) PMID:24997988
- CA2: CA2-related osteopetrosis (definitive, biallelic autosomal, loss of function) PMID:12566520
- CA5A (carbonic anhydrase 5A): CA5A-related hyperammonemia due to carbonic anhydrase VA deficiency (strong, biallelic autosomal, loss of function) PMID:24530203
- CA8: CA8-related cerebellar ataxia, intellectual developmental disorder, and dysequilibrium syndrome (definitive, biallelic autosomal, loss of function) PMID:19461874
- CACNA1A: CACNA1A-related epileptic encephalopathy (strong, monoallelic autosomal, undetermined) PMID:11342703
- CACNA1B: CACNA1B-related neurodevelopmental disorder with seizures and nonepileptic hyperkinetic movements (strong, biallelic autosomal, loss of function) PMID:30982612
- CACNA1C (calcium voltage-gated channel subunit alpha1 C): CACNA1C-related Timothy syndrome (definitive, monoallelic autosomal, gain of function) PMID:15454078
- CACNA1D: CACNA1D-related sinoatrial node dysfunction and deafness (strong, biallelic autosomal, loss of function) PMID:21131953; CACNA1D-related primary aldosteronism, seizures, and neurologic abnormalities (strong, monoallelic autosomal, gain of function) PMID:23913001
- CACNA1E: CACNA1E-related epileptic encephalopathy with contractures, macrocephaly, and dyskinesia (strong, monoallelic autosomal, gain of function) PMID:30343943
- CACNA1G: CACNA1G-related intellectual developmental disorder (limited, biallelic autosomal, loss of function) PMID:21937992; CACNA1G-related developmental disorder with hypotonia, epilepsy, and cerebral/cerebellar atrophy (strong, monoallelic autosomal, gain of function) PMID:29878067
- CACNA1H (calcium voltage-gated channel subunit alpha1 H): CACNA1H-related epilepsy, childhood absence, susceptibility to (limited, monoallelic autosomal, undetermined) PMID:12891677
- CACNA2D1: CACNA2D1-related neurodevelopmental disorder (limited, biallelic autosomal, undetermined) PMID:35293990
- CACNB4: CACNB4-related juvenile myoclonic epilepsy (limited, monoallelic autosomal, loss of function) PMID:10762541
- CAD: CAD-related uridine-responsive epileptic encephalopathy (definitive, biallelic autosomal, loss of function) PMID:25678555
- CAMK2A: CAMK2A-related intellectual disability (strong, monoallelic autosomal, loss of function) PMID:29100089
- CAMK2B: CAMK2B-related intellectual disability (strong, monoallelic autosomal, loss of function) PMID:29100089
- CAMK2D (calcium/calmodulin dependent protein kinase II delta): CAMK2D-related neurodevelopmental disorder and dilated cardiomyopathy (moderate, monoallelic autosomal, gain of function) PMID:38272033
- CAMK2G: CAMK2G-related intellectual developmental disorder (strong, monoallelic autosomal, undetermined) PMID:23033978
- CAMSAP1: CAMSAP1-related neuronal migration disorder (moderate, biallelic autosomal, undetermined) PMID:36283405
- CAMTA1: CAMTA1-related cerebellar dysfunction with variable cognitive and behavioural abnormalities (definitive, monoallelic autosomal, loss of function) PMID:22693284
- CANT1: CANT1-related Desbuquois dysplasia (definitive, biallelic autosomal, loss of function) PMID:19853239
- CAPN10: CAPN10-related intellectual developmental disorder (limited, biallelic autosomal, loss of function) PMID:21937992
- CAPN15: CAPN15-related oculogastrointestinal neurodevelopmental syndrome (strong, biallelic autosomal, loss of function) PMID:32885237
- CAPRIN1: CAPRIN1-related neurodevelopmental disorder (moderate, monoallelic autosomal, loss of function) PMID:23849776
- CARS1: CARS1-related microcephaly, developmental delay, and brittle hair and nails (strong, biallelic autosomal, loss of function) PMID:30824121
- CARS2: CARS2-related epileptic encephalopathy with complex movement disorder and regression (strong, biallelic autosomal, loss of function) PMID:25361775
- CASK: CASK-related intellectual developmental disorder (definitive, monoallelic X heterozygous, loss of function) PMID:19165920; CASK-related intellectual developmental disorder, with or without nystagmus (definitive, monoallelic X hemizygous, undetermined) PMID:19165920
- CASP2: CASP2-related developmental disorder with lissencephaly (moderate, biallelic autosomal, loss of function) PMID:21937992
- CAV1: CAV1-related congenital generalized lipodystrophy (moderate, biallelic autosomal, loss of function) PMID:11739396
- CBFB: CBFB-related cleidocranial dysplasia (moderate, monoallelic autosomal, undetermined) PMID:36241386
- CBL: CBL-related Noonan syndrome-like disorder with or without juvenile myelomonocytic leukemia (definitive, monoallelic autosomal, gain of function) PMID:20543203
- CBS: CBS-related homocystinuria due to cystathionine beta-synthase deficiency (definitive, biallelic autosomal, loss of function) PMID:10338090
- CBX1: CBX1-related neurodevelopmental disorder (moderate, monoallelic autosomal, dominant negative) PMID:37087635
- CC2D1A: CC2D1A-related intellectual developmental disorder (definitive, biallelic autosomal, loss of function) PMID:16033914
- CC2D2A: CC2D2A-related Joubert syndrome (definitive, biallelic autosomal, loss of function) PMID:18387594
- CCBE1: CCBE1-related Hennekam lymphangiectasia-lymphedema syndrome (definitive, biallelic autosomal, loss of function) PMID:19935664
- CCDC22: CCDC22-related syndromic intellectual disability (strong, monoallelic X hemizygous, undetermined) PMID:24916641
- CCDC32: CCDC32-related neurodevelopmental syndrome (strong, biallelic autosomal, loss of function) PMID:32307552
- CCDC39: CCDC39-related primary ciliary dyskinesia (definitive, biallelic autosomal, loss of function) PMID:21131972
- CCDC40: CCDC40-related primary ciliary dyskinesia (definitive, biallelic autosomal, loss of function) PMID:21131974
- CCDC47: CCDC47-related woolly hair, liver dysfunction, dysmorphic features, and global developmental delay (strong, biallelic autosomal, loss of function) PMID:30401460
- CCDC78: CCDC78-related congenital myopathy (limited, monoallelic autosomal, loss of function) PMID:22818856
- CCDC8: CCDC8-related 3-M syndrome (strong, biallelic autosomal, loss of function) PMID:21737058
- CCDC88A: CCDC88A-related PEHO-like syndrome with neuronal migration disorder, seizures and microcephaly (moderate, biallelic autosomal, loss of function) PMID:26917597
- CCDC88C: CCDC88C-related hydrocephalus, nonsyndromic (strong, biallelic autosomal, loss of function) PMID:23042809
- CCNA2: CCNA2-related intellectual developmental disorder (limited, biallelic autosomal, loss of function) PMID:21937992
- CCND2: CCND2-related megalencephaly-polymicrogyria-polydactyly-hydrocephalus syndrome (definitive, monoallelic autosomal, gain of function) PMID:24705253
- CCNK (cyclin K): CCNK-related syndromic neurodevelopmental disorder with distinctive facial dysmorphism (limited, monoallelic autosomal, loss of function) PMID:30122539
- CCNO: CCNO-related primary ciliary dyskinesia (definitive, biallelic autosomal, loss of function) PMID:24747639
- CCNQ: CCNQ-related STAR syndrome (definitive, monoallelic X heterozygous, loss of function) PMID:18297069
- CCT3: CCT3-related neurodevelopmental disorder with hypomyelination of white matter (moderate, monoallelic autosomal, loss of function) PMID:39480921
- CCT4: CCT4-related neurodevelopmental disorder with brain abnormalities (limited, monoallelic autosomal, loss of function) PMID:39480921
- CCT5: CCT5-related neurodevelopmental disorder with brain abnormalities (limited, monoallelic autosomal, loss of function) PMID:39480921
- CCT6A: CCT6A-related neurodevelopmental disorder with or without brain abnormalities (moderate, monoallelic autosomal, loss of function) PMID:39480921
- CCT7: CCT7-related neurodevelopmental disorder with brain abnormalities (limited, monoallelic autosomal, undetermined) PMID:39480921
- CCT8: CCT8-related neurodevelopmental disorder with brain abnormalities (limited, monoallelic autosomal, undetermined) PMID:39480921
- CD151: CD151-related nephropathy with pretibial epidermolysis bullosa and deafness (strong, biallelic autosomal, loss of function) PMID:15265795
- CD96 (CD96 molecule): CD96-related C syndrome (limited, monoallelic autosomal, loss of function) PMID:17847009
- CDC40 (cell division cycle 40): CDC40-related neurodegenerative pontocerebellar hypoplasia with microcephaly (limited, biallelic autosomal, undetermined) PMID:33220177
- CDC42: CDC42-related neurodevelopmental disorder (definitive, monoallelic autosomal, undetermined) PMID:26386261
- CDC42BPB: CDC42BPB-related neurodevelopmental disorder (limited, monoallelic autosomal, loss of function) PMID:32031333
- CDC45: CDC45-related Meier-Gorlin syndrome and craniosynostosis (definitive, biallelic autosomal, loss of function) PMID:27374770
- CDC6: CDC6-related Meier-Gorlin syndrome (definitive, biallelic autosomal, loss of function) PMID:11477602
- CDH1: CDH1-related blepharo-cheiro-dontic syndrome (definitive, monoallelic autosomal, undetermined) PMID:29348693
- CDH11: CDH11-related brachioskeletogenital syndrome (definitive, biallelic autosomal, undetermined) PMID:28988429; CDH11-related Teebi hypertelorism syndrome (moderate, monoallelic autosomal, undetermined non-loss-of-function) PMID:33811546
- CDH15: CDH15-related intellectual developmental disorder (limited, monoallelic autosomal, loss of function) PMID:19012874
- CDH2: CDH2-related syndromic neurodevelopmental disorder with corpus callosum, axon, cardiac, ocular, and genital defects (strong, monoallelic autosomal, undetermined) PMID:31585109
- CDH23: CDH23-related deafness (definitive, biallelic autosomal, undetermined) PMID:11090341; CDH23-related Usher syndrome (definitive, biallelic autosomal, loss of function) PMID:11090341
- CDH3: CDH3-related ectodermal dysplasia, ectrodactyly, and macular dystrophy (EEM syndrome) (definitive, biallelic autosomal, loss of function) PMID:11544476
- CDK10: CDK10-related severe growth retardation, spine malformations, and developmental delays (limited, biallelic autosomal, loss of function) PMID:28886341
- CDK13: CDK13-related syndromic intellectual disability with or without congenital heart disease (definitive, monoallelic autosomal, undetermined) PMID:27479907
- CDK16: CDK16-related intellectual disability (limited, monoallelic X heterozygous, loss of function) PMID:25644381
- CDK19: CDK19-related intellectual disability and epileptic encephalopathy (strong, monoallelic autosomal, undetermined) PMID:32330417
- CDK20: CDK20-related ciliopathy with midline brain and facial anomalies (moderate, biallelic autosomal, loss of function) PMID:42409022
- CDK5RAP2 (CDK5 regulatory subunit associated protein 2): CDK5RAP2-related primary microcephaly (strong, biallelic autosomal, loss of function) PMID:32015000
- CDK8 (cyclin dependent kinase 8): CDK8-related syndromic intellectual disability (definitive, monoallelic autosomal, undetermined) PMID:30905399
- CDKL1: CDKL1-related developmental disorder (limited, monoallelic autosomal, undetermined) PMID:40088891
- CDKL2: CDKL2-related neurodevelopmental disorder (limited, monoallelic autosomal, undetermined non-loss-of-function) PMID:40088891
- CDKL5: CDKL5-related epileptic encephalopathy, early infantile (definitive, monoallelic X heterozygous, loss of function) PMID:15492925
- CDKN1C: CDKN1C-related Beckwith-Wiedemann syndrome (definitive, monoallelic autosomal, loss of function) PMID:10424811; CDKN1C-related IMAGE Syndrome (definitive, monoallelic autosomal, gain of function) PMID:22634751
- CDO1: CDO1-related neurodevelopmental disorder (limited, monoallelic autosomal, undetermined) PMID:39949058
- CDON: CDON-related holoprosencephaly (definitive, monoallelic autosomal, undetermined) PMID:21802063
- CDT1: CDT1-related Meier-Gorlin syndrome (definitive, biallelic autosomal, loss of function) PMID:11992493
- CELF2: CELF2-related neurodevelopmental disorder (strong, monoallelic autosomal, loss of function) PMID:33131106
- CELF4: CELF4-related neurodevelopmental disorder with overgrowth (moderate, monoallelic autosomal, loss of function) PMID:40108438
- CELSR1: CELSR1-related fetal hydrops (limited, monoallelic autosomal, loss of function) PMID:38272662
- CELSR3: CELSR3-related neurodevelopmental disorder with or without urinary tract abnormalities (limited, biallelic autosomal, loss of function) PMID:38429302
- CENPF: CENPF-related Stromme syndrome (strong, biallelic autosomal, loss of function) PMID:26820108
- CEP104: CEP104-related Joubert syndrome (definitive, biallelic autosomal, loss of function) PMID:26477546
- CEP135: CEP135-related primary microcephaly and disturbed centrosomal function (strong, biallelic autosomal, loss of function) PMID:22521416
- CEP152: CEP152-related developmental disorder (definitive, biallelic autosomal, loss of function) PMID:21131973
- CEP290: CEP290-related Joubert syndrome (definitive, biallelic autosomal, loss of function) PMID:16682970
- CEP41: CEP41-related Joubert syndrome (definitive, biallelic autosomal, loss of function) PMID:22246503
- CEP57: CEP57-related mosaic variegated aneuploidy syndrome (definitive, biallelic autosomal, loss of function) PMID:12116237
- CEP63: CEP63-related Seckel syndrome (strong, biallelic autosomal, loss of function) PMID:21983783
- CEP83: CEP83-related infantile nephronophthisis and intellectual disability (definitive, biallelic autosomal, loss of function) PMID:24882706
- CEP85L: CEP85L-related posterior-predominant lissencephaly (definitive, monoallelic autosomal, loss of function) PMID:32097630
- CERT1: CERT1-related intellectual disability (definitive, monoallelic autosomal, gain of function) PMID:25533962
- CFAP298: CFAP298-related primary ciliary dyskinesia (strong, biallelic autosomal, loss of function) PMID:24094744
- CFAP300: CFAP300-related primary ciliary dyskinesia (definitive, biallelic autosomal, loss of function) PMID:29727692
- CFAP410: CFAP410-related retinal dystrophy with or without axial spondylometaphyseal dysplasia (definitive, biallelic autosomal, loss of function) PMID:23105016
- CFAP418: CFAP418-related cone-rod dystrophy (definitive, biallelic autosomal, loss of function) PMID:22177090
- CFC1: CFC1-related conotruncal heart malformations (strong, monoallelic autosomal, loss of function)
- CFL2: CFL2-related nemaline myopathy (strong, biallelic autosomal, undetermined) PMID:17160903
- CHAMP1: CHAMP1-related neurodevelopmental disorder (definitive, monoallelic autosomal, loss of function) PMID:26340335
- CHD1: CHD1-related neurodevelopment disorder (strong, monoallelic autosomal, loss of function) PMID:28866611
- CHD2: CHD2-related epileptic encephalopathy (definitive, monoallelic autosomal, loss of function) PMID:23708187
- CHD3: CHD3-related macrocephaly and impaired speech and language (strong, monoallelic autosomal, undetermined) PMID:30397230
- CHD4: CHD4-related syndromic intellectual disability with or without congenital heart disease (definitive, monoallelic autosomal, loss of function) PMID:27479907
- CHD5: CHD5-related neurodevelopmental disorder with intellectual disability, speech delay and epilepsy (limited, monoallelic autosomal, loss of function) PMID:33944996
- CHD7: CHD7-related CHARGE syndrome (definitive, monoallelic autosomal, loss of function) PMID:15300250
- CHD8: CHD8-related autism (strong, monoallelic autosomal, loss of function) PMID:23160955
- CHKA: CHKA-related neurodevelopmental disorder (moderate, biallelic autosomal, undetermined) PMID:35202461
- CHM: CHM-related choroideremia (definitive, monoallelic X hemizygous, loss of function) PMID:12827496
- CHMP1A: CHMP1A-related pontocerebellar hypoplasia and microcephaly (strong, biallelic autosomal, loss of function) PMID:23023333
- CHRDL1: CHRDL1-related megalocornea (definitive, monoallelic X hemizygous, loss of function) PMID:22284829
- CHRM1: CHRM1-related intellectual disability (limited, monoallelic autosomal, undetermined) PMID:34212451
- CHRNA1: CHRNA1-related multiple pterygium syndrome lethal type (strong, biallelic autosomal, loss of function) PMID:18252226
- CHRNA2: CHRNA2-related nocturnal frontal lobe epilepsy (strong, monoallelic autosomal, undetermined) PMID:16826524
- CHRNA3: CHRNA3-related congenital anomalies of the kidney and urinary tract (strong, biallelic autosomal, loss of function) PMID:31708116
- CHRNA4 (cholinergic receptor nicotinic alpha 4 subunit): CHRNA4-related nocturnal frontal lobe epilepsy (definitive, monoallelic autosomal, gain of function) PMID:10448807
- CHRNB1: CHRNB1-related congenital myaesthenia (definitive, biallelic autosomal, loss of function) PMID:10562302; CHRNB1-related congenital myaesthenia (definitive, monoallelic autosomal, gain of function) PMID:27375219
- CHRNB2: CHRNB2-related nocturnal frontal lobe epilepsy (strong, monoallelic autosomal, gain of function) PMID:11062464
- CHRNG (cholinergic receptor nicotinic gamma subunit): CHRNG-related multiple pterygium syndrome, Escobar variant (definitive, biallelic autosomal, loss of function) PMID:16826520
- CHST14: CHST14-related Ehlers-Danlos syndrome, musculocontractural type (definitive, biallelic autosomal, loss of function) PMID:20004762
- CHST3: CHST3-related spondyloepiphyseal dysplasia with congenital joint dislocations (definitive, biallelic autosomal, loss of function) PMID:112567
- CHSY1: CHSY1-related Temtamy preaxial brachydactyly syndrome (definitive, biallelic autosomal, loss of function) PMID:19952732
- CHUK (component of inhibitor of nuclear factor kappa B kinase complex): CHUK-related Cocoon syndrome (definitive, biallelic autosomal, loss of function) PMID:20961246
- CIAO1: CIAO1-related neuromuscular disorder with intellectual disability (limited, biallelic autosomal, loss of function) PMID:38411040
- CIB2: CIB2-related Usher syndrome (definitive, biallelic autosomal, loss of function) PMID:18505454; CIB2-related nonsyndromic deafness (strong, biallelic autosomal, undetermined) PMID:23023331
- CIC: CIC-related neurodevelopmental disorder (strong, monoallelic autosomal, loss of function) PMID:21076407
- CISD2: CISD2-related Wolfram syndrome (definitive, biallelic autosomal, loss of function) PMID:10739754
- CIT (citron rho-interacting serine/threonine kinase): CIT-related primary microcephaly (strong, biallelic autosomal, undetermined) PMID:27453578
- CKAP2L: CKAP2L-related syndactyly, type I, with microcephaly and intellectual developmental disorder (Filippi syndrome) (definitive, biallelic autosomal, loss of function) PMID:29473684
- CLCN3: CLCN3-related neurodevelopmental disorder with seizures and brain abnormalities (limited, biallelic autosomal, loss of function) PMID:34186028; CLCN3-related neurodevelopmental disorder with hypotonia and brain abnormalities (strong, monoallelic autosomal, undetermined) PMID:34186028
- CLCN4: CLCN4-related infantile epileptic encephalopathy and/or intellectual disability (strong, monoallelic X hemizygous, undetermined) PMID:23647072
- CLCN6: CLCN6-related developmental disorder (strong, monoallelic autosomal, undetermined) PMID:28074849
- CLCN7: CLCN7-related osteopetrosis (definitive, biallelic autosomal, loss of function) PMID:11207362
- CLCNKA: CLCNKA-related Bartter syndrome, type 4b (limited, biallelic autosomal, loss of function) PMID:15044642
- CLCNKB: CLCNKB-related Bartter syndrome, type 4b (strong, biallelic autosomal, loss of function) PMID:15044642
- CLDN19: CLDN19-related hypomagnesemia with ocular involvement (definitive, biallelic autosomal, undetermined) PMID:17033971
- CLDN5: CLDN5-related neurodevelopmental disorder (limited, monoallelic autosomal, undetermined) PMID:35714222
- CLDND1: CLDND1-related leukodystrophy (limited, monoallelic autosomal, undetermined) PMID:38493358
- CLIC2 (CLIC family member 2): CLIC2-related intellectual developmental disorder (limited, monoallelic X hemizygous, undetermined) PMID:22814392
- CLMP: CLMP-related congenital short bowel syndrome (strong, biallelic autosomal, loss of function) PMID:22155368
- CLN3: CLN3-related neuronal ceroid lipofuscinosis (definitive, biallelic autosomal, loss of function) PMID:10749980
- CLN5: CLN5-related neuronal ceroid lipofuscinosis (definitive, biallelic autosomal, loss of function) PMID:15728307
- CLN6: CLN6-related neuronal ceroid lipofuscinosis (definitive, biallelic autosomal, loss of function) PMID:11727201; CLN6-related neuronal ceroid lipofuscinosis, Kufs Type, adult onset (definitive, biallelic autosomal, undetermined) PMID:21549341
- CLN8: CLN8-related neuronal ceroid lipofuscinosis (definitive, biallelic autosomal, loss of function) PMID:10508524
- CLP1: CLP1-related pontocerebellar hypoplasia (strong, biallelic autosomal, undetermined) PMID:24766809
- CLPB: CLPB-related 3-methylglutaconic aciduria, type VII, with cataracts, neurologic involvement and neutropenia (definitive, biallelic autosomal, loss of function) PMID:25597510
- CLPP: CLPP-related Perrault syndrome (strong, biallelic autosomal, undetermined) PMID:23541340
- CLTC: CLTC-related epilepsy and intellectual disability (strong, monoallelic autosomal, loss of function) PMID:26822784
- CNKSR1 (connector enhancer of kinase suppressor of Ras 1): CNKSR1-related intellectual developmental disorder (limited, biallelic autosomal, loss of function) PMID:21937992
- CNKSR2: CNKSR2-related intellectual disability with epilepsy (strong, monoallelic X hemizygous, loss of function) PMID:22511892
- CNNM2 (cyclin and CBS domain divalent metal cation transport mediator 2): CNNM2-related neurodevelopmental disorder with hypomagnesemia (strong, monoallelic autosomal, undetermined) PMID:21397062; CNNM2-related neurodevelopmental disorder with hypomagnesemia (definitive, biallelic autosomal, loss of function) PMID:24699222
- CNOT1: CNOT1-related holoprosencephaly with or without pancreatic agenesis (strong, monoallelic autosomal, undetermined) PMID:31006510; CNOT1-related neurodevelopmental disorder (strong, monoallelic autosomal, undetermined) PMID:32553196
- CNOT2: CNOT2-related neurodevelopmental disorder with hypotonia (strong, monoallelic autosomal, loss of function) PMID:21299754
- CNOT3: CNOT3-related neurodevelopmental disorder (definitive, monoallelic autosomal, loss of function) PMID:31201375
- CNOT9: CNOT9-related developmental disorder with seizures (moderate, monoallelic autosomal, loss of function) PMID:30309886
- CNPY3: CNPY3-related early onset epileptic encephalopathy (strong, biallelic autosomal, loss of function) PMID:29394991
- CNTNAP1: CNTNAP1-related lethal congenital contracture syndrome (strong, biallelic autosomal, loss of function) PMID:24319099
- CNTNAP2: CNTNAP2-related cortical dysplasia-focal epilepsy syndrome (definitive, biallelic autosomal, loss of function) PMID:11568923
- COA5: COA5-related mitochondrial complex IV deficiency (limited, biallelic autosomal, loss of function) PMID:21457908
- COA8: COA8-related mitochondrial complex IV deficiency (definitive, biallelic autosomal, loss of function) PMID:25175347
- COASY: COASY-related neurodegeneration with brain iron accumulation (definitive, biallelic autosomal, loss of function) PMID:24360804
- COG1: COG1-related congenital disorder of glycosylation (definitive, biallelic autosomal, loss of function) PMID:16537452
- COG4 (component of oligomeric golgi complex 4): COG4-related congenital disorder of glycosylation (definitive, biallelic autosomal, loss of function) PMID:19494034; COG4-related Saul Wilson syndrome (strong, monoallelic autosomal, gain of function) PMID:30290151
- COG5: COG5-related congenital disorder of glycosylation (strong, biallelic autosomal, loss of function) PMID:19690088
- COG7: COG7-related congenital disorder of glycosylation (definitive, biallelic autosomal, loss of function) PMID:15107842
- COG8: COG8-related congenital disorder of glycosylation (definitive, biallelic autosomal, loss of function) PMID:17220172
- COL10A1 (collagen type X alpha 1 chain): COL10A1-related metaphyseal chondrodysplasia, Schmid type (definitive, monoallelic autosomal, dominant negative) PMID:10991694
- COL11A1 (collagen type XI alpha 1 chain): COL11A1-related fibrochondrogenesis (definitive, biallelic autosomal, loss of function) PMID:21035103; COL11A1-related Stickler syndrome (definitive, monoallelic autosomal, dominant negative) PMID:10486316
- COL11A2 (collagen type XI alpha 2 chain): COL11A2-related otospondylomegaepiphyseal dysplasia (definitive, biallelic autosomal, dominant negative) PMID:10677296; COL11A2-related deafness (monoallelic) (definitive, monoallelic autosomal, undetermined) PMID:10581026; COL11A2-related deafness (biallelic) (definitive, biallelic autosomal, undetermined) PMID:16033917; COL11A2-related Stickler syndrome (definitive, monoallelic autosomal, dominant negative) PMID:10718438
- COL13A1: COL13A1-related congenital myasthenic syndrome (strong, biallelic autosomal, loss of function) PMID:26626625

Panel: G2P DD panel
